Gene list: Multiple sclerosis
Species: Homo sapiens
Database: Harmonizome dataset GWAS Catalog SNP-Phenotype Associations
Description: A demyelinating disease that involves damage to the fatty myelin sheaths around the axons of the brain and spinal cord resulting in demyelination and scarring. (Human Disease Ontology, DOID_2377)
Link: https://www.ebi.ac.uk/gwas/search?query=Multiple sclerosis
Set type: phenotype
Association: gene-phenotype associations by manual GWAS curation
Measurement: genetic association by data aggregation from genome-wide association and other genetic association studies

Genes (78):
HLA-DRA, CLEC16A, CD58, TSBP1, EVI5, TAGAP, TNFRSF1A, TNFSF14, AHI1, ZFP36L1, LOC285626, CD86, IL2RA, CYP24A1, LOC101928791, SP140, CBLB, STAT3, SLC30A7, KIF1B, NCOA5, INAVA, AGAP2, TIMMDC1, MALT1,
CD6, ZNF767P, MAPK1, DKKL1, ZMIZ1, RNASEL, CLECL1, MERTK, MPV17L2, SLC15A2, IL7R, BATF, CIMAP1B, MLANA, LOC100506047, BACH2, RPS6KB1, MANBA, ZBTB46, EPS15L1, HACE1, CXCR5, SPEF2, DLEU1, SAE1,
RGS14, MPHOSPH9, MYNN, RAD21L1, SYK, VAV2, LOC100128088, GPC5, PVR, ASAP1, PDZRN4, CSMD1, NDFIP1, FCRL3, RREB1, TRIM2, CHST12, PLCL2, EGFL6, ALPK2, TLL1, YWHAG, IL12A-AS1, LOC100506023, NCKAP5,
BRINP1, SAMD12, VTI1A
